Simian rotavirus A/SA11-4F: curated Gene Ontology annotations
Source: UniProt-GOA
Evidence codes: IPI physical interaction

protein binding (molecular function, GO:0005515)
- Q99FX5 (Non-structural protein 1): enables, IPI with UniProtKB:O95786 PMID:22152002
- Q00721 (Non-structural protein 3): enables, IPI with UniProtKB:Q9UGR2 PMID:15047801
